Organism: Mus musculus
Source: CellMarker 2.0
Tissue: Brain
Condition: normal

Marker genes (7):
- Slc32a1 (solute carrier family 32 (GABA vesicular transporter), member 1): experiment (PMID 34942400)
- Vip (vasoactive intestinal polypeptide): experiment (PMID 34719691)
- Pvalb (parvalbumin): experiment (PMID 34719691)
- Gad2 (glutamic acid decarboxylase 2): experiment (PMID 34719691)
- Sst (somatostatin): experiment (PMID 34719691)
- Gad1 (glutamate decarboxylase 1): experiment (PMID 34942400, 35038242)
- Reln (reelin): experiment (PMID 32866962)

Cell type: Inhibitory neuron, Brain
Cell Ontology: CL:0008029
Papers: Single-cell transcriptomic analysis of mouse neocortical development. Nature communications 2019 (PMID 30635555) | Neurotoxic microglia promote TDP-43 proteinopathy in progranulin deficiency. Nature 2020 (PMID 32866962) | Differential encoding in prefrontal cortex projection neuron classes across cognitive tasks. Cell 2020 (PMID 33338423) | Changes in genome architecture and transcriptional dynamics progress independently of sensory experience during post-natal brain development. Cell 2021 (PMID 33484631) | Cell segmentation in imaging-based spatial transcriptomics. Nature biotechnology 2021 (PMID 34650268) | Comprehensive analyses of RNA-seq and genome-wide data point to enrichment of neuronal cell type subsets in neuropsychiatric disorders. Molecular psychiatry 2021 (PMID 34719691) | Single nuclei RNA sequencing of the rat AP and NTS following GDF15 treatment. Molecular metabolism 2021 (PMID 34942400) | Single-Nucleus RNA Sequencing Reveals that Decorin Expression in the Amygdala Regulates Perineuronal Nets Expression and Fear Conditioning Response after Traumatic Brain Injury. Advanced science (Weinheim, Baden-Wurttemberg, Germany) 2022 (PMID 35038242)
